# component 8 iModulon

Organism: Staphylococcus aureus USA300
Source: iModulonDB, dataset staph_precise
Method: independent component analysis of an RNA expression compendium

Member genes:
- sirC (USA300HOU_RS00590): iron ABC transporter permease [Inorganic ion transport and metabolism]
- sirB (USA300HOU_RS00595): siderophore ABC transporter permease [Inorganic ion transport and metabolism]
- sirA (USA300HOU_RS00600): iron ABC transporter substrate-binding protein [Inorganic ion transport and metabolism]
- sbnA (USA300HOU_RS00605): siderophore biosynthesis protein SbnA [Amino acid transport and metabolism]
- arcB (USA300HOU_RS00610): 2,3-diaminopropionate biosynthesis protein SbnB [Amino acid transport and metabolism]
- sbnC (USA300HOU_RS00615): siderophore biosynthesis protein SbnC [Secondary metabolites biosynthesis, transport, and catabolism]
- mdtG (USA300HOU_RS00620): MFS transporter [Carbohydrate transport and metabolism]
- iucA (USA300HOU_RS00625): siderophore biosynthesis protein SbnE [Secondary metabolites biosynthesis, transport, and catabolism]
- iucC (USA300HOU_RS00630): siderophore biosynthesis protein SbnF [Secondary metabolites biosynthesis, transport, and catabolism]
- sbnG (USA300HOU_RS00635): siderophore biosynthesis protein SbnG [Carbohydrate transport and metabolism]
- sbnH (USA300HOU_RS00640): diaminopimelate decarboxylase [Amino acid transport and metabolism]
- sbnI (USA300HOU_RS00645): siderophore biosynthesis protein SbnI [Transcription]
- isdI (USA300HOU_RS00880): monooxygenase IsdI [Energy production and conversion]
- USA300HOU_RS00885: hypothetical protein [Function unknown]
- USA300HOU_RS01390: SAM-dependent methyltransferase [Secondary metabolites biosynthesis, transport, and catabolism]
- USA300HOU_RS01435: MFS transporter [Inorganic ion transport and metabolism]
- fhuC (USA300HOU_RS03500): iron-dicitrate ABC transporter ATP-binding protein [Inorganic ion transport and metabolism]
- fhuB (USA300HOU_RS03505): ferrichrome ABC transporter permease [Inorganic ion transport and metabolism]
- ceuB (USA300HOU_RS03970): iron ABC transporter permease [Inorganic ion transport and metabolism]
- ceuC (USA300HOU_RS03975): iron ABC transporter permease [Inorganic ion transport and metabolism]
- yclP (USA300HOU_RS03980): iron ABC transporter ATP-binding protein [Inorganic ion transport and metabolism]
- fetB (USA300HOU_RS03985): hypothetical protein [Inorganic ion transport and metabolism]
- USA300HOU_RS05640: iron-regulated surface determinant protein B
- isdA (USA300HOU_RS05645): iron-regulated surface determinant protein A [Cell wall/membrane/envelope biogenesis]
- isdC (USA300HOU_RS05650): iron-regulated surface determinant protein C [Cell wall/membrane/envelope biogenesis]
- USA300HOU_RS05655: hypothetical protein
- isdE (USA300HOU_RS05660): heme uptake system protein IsdE [Inorganic ion transport and metabolism]
- isdF (USA300HOU_RS05665): hemin ABC transporter permease [Inorganic ion transport and metabolism]
- srtB (USA300HOU_RS05670): SrtB family sortase [Function unknown]
- isdG (USA300HOU_RS05675): monooxygenase IsdI [Function unknown]
- ftnA (USA300HOU_RS10275): non-heme ferritin [Inorganic ion transport and metabolism]
- USA300HOU_RS11775: iron-dicitrate ABC transporter permease [Inorganic ion transport and metabolism]
- USA300HOU_RS11780: siderophore ABC transporter permease [Inorganic ion transport and metabolism]
- fecB (USA300HOU_RS11785): ABC transporter substrate-binding protein [Inorganic ion transport and metabolism]
- USA300HOU_RS11800: siderophore synthetase [Secondary metabolites biosynthesis, transport, and catabolism]
- prop11 (USA300HOU_RS11805): MFS transporter [Carbohydrate transport and metabolism]
- USA300HOU_RS13350: MFS transporter [Carbohydrate transport and metabolism]
- opp-1F (USA300HOU_RS13355): ABC transporter ATP-binding protein [Amino acid transport and metabolism]
- opp-1D (USA300HOU_RS13360): ABC transporter ATP-binding protein [Amino acid transport and metabolism]
- nikC (USA300HOU_RS13365): nickel ABC transporter permease [Inorganic ion transport and metabolism]
- opp-1B (USA300HOU_RS13370): peptide ABC transporter permease [Inorganic ion transport and metabolism]
- nikA (USA300HOU_RS13375): nickel ABC transporter, nickel/metallophore periplasmic binding protein [Amino acid transport and metabolism]
- USA300HOU_RS13380: hypothetical protein [Function unknown]
- USA300HOU_RS13385: hypothetical protein
- dapF (USA300HOU_RS13390): diaminopimelate epimerase [Amino acid transport and metabolism]

Function: Iron Metabolism
Category: Metal Homeostasis
Overlap with the known regulon: precision 71%, recall 68%
